phosphoribosylaminoimidazole carboxylase activity (GO:0004638)
Homo sapiens, miEAA, GO Annotations indirect mature

microRNAs (60):
- hsa-miR-10a-5p
- hsa-miR-10b-5p
- hsa-miR-1245a
- hsa-miR-1305
- hsa-miR-134-3p
- hsa-miR-1468-3p
- hsa-miR-19a-3p
- hsa-miR-19b-3p
- hsa-miR-212-5p
- hsa-miR-30a-5p
- hsa-miR-3130-3p
- hsa-miR-3189-3p
- hsa-miR-320a-3p
- hsa-miR-371a-5p
- hsa-miR-371b-5p
- hsa-miR-372-5p
- hsa-miR-373-5p
- hsa-miR-378a-5p
- hsa-miR-3977
- hsa-miR-4252
- hsa-miR-4311
- hsa-miR-4327
- hsa-miR-4438
- hsa-miR-4486
- hsa-miR-4649-5p
- hsa-miR-4686
- hsa-miR-4725-5p
- hsa-miR-4786-5p
- hsa-miR-4793-3p
- hsa-miR-500b-3p
- hsa-miR-505-3p
- hsa-miR-508-5p
- hsa-miR-548aj-5p
- hsa-miR-548aw
- hsa-miR-548f-5p
- hsa-miR-548g-5p
- hsa-miR-548x-5p
- hsa-miR-5701
- hsa-miR-607
- hsa-miR-616-5p
- hsa-miR-635
- hsa-miR-6512-3p
- hsa-miR-6513-3p
- hsa-miR-6516-3p
- hsa-miR-661
- hsa-miR-6720-5p
- hsa-miR-6729-5p
- hsa-miR-6774-5p
- hsa-miR-6790-3p
- hsa-miR-6807-5p
- hsa-miR-6821-3p
- hsa-miR-6849-3p
- hsa-miR-7114-5p
- hsa-miR-7151-3p
- hsa-miR-766-3p
- hsa-miR-769-5p
- hsa-miR-7703
- hsa-miR-8079
- hsa-miR-890
- hsa-miR-939-3p
